GTEx eQTL 2025
Organism: Homo sapiens
Source: Harmonizome
Significance values for all gene-SNP pairs testing likelihood that SNP affects gene expression

chr18_9870031_C_G_b38: VAPA
  SNP on Chromosome 18 (Genotype Tissue Expression, rs6506712)
chr6_32666554_G_C_b38: HLA-DQB2
  SNP on Chromosome 6 (Genotype Tissue Expression, rs1049058)
chr7_29064499_T_C_b38: CPVL
  SNP on Chromosome 7 (Genotype Tissue Expression, rs17748484)
chr13_49731167_C_T_b38: EBPL
  SNP on Chromosome 13 (Genotype Tissue Expression, rs113653486)
chr2_182865799_T_G_b38: FRZB
  SNP on Chromosome 2 (Genotype Tissue Expression, rs10206992)
chr2_169107822_T_C_b38: DHRS9
  SNP on Chromosome 2 (Genotype Tissue Expression, rs736020)
chr2_170377725_C_G_b38: MYO3B
  SNP on Chromosome 2 (Genotype Tissue Expression, rs4668251)
chr12_48660932_C_T_b38: KANSL2
  SNP on Chromosome 12 (Genotype Tissue Expression, rs10783273)
chr3_10108209_T_C_b38: FANCD2OS
  SNP on Chromosome 3 (Genotype Tissue Expression, rs67569278)
chr8_2051176_A_AAAAT_b38: MYOM2
  SNP on Chromosome 8 (Genotype Tissue Expression, rs71211549)
chr17_39959080_C_CA_b38: GSDMA
  SNP on Chromosome 17 (Genotype Tissue Expression, rs140941705)
chr17_29635375_T_G_b38: ANKRD13B
  SNP on Chromosome 17 (Genotype Tissue Expression, rs4794859)
chrX_3346099_C_A_b38: MXRA5
  SNP on Chromosome X (Genotype Tissue Expression, rs10126937)
chr2_24168260_A_G_b38: FAM228A
  SNP on Chromosome 2 (Genotype Tissue Expression, rs6723257)
chr4_17615867_T_C_b38: MED28
  SNP on Chromosome 4 (Genotype Tissue Expression, rs10939740)
chr2_88163636_C_G_b38: THNSL2
  SNP on Chromosome 2 (Genotype Tissue Expression, rs10173112)
chr19_991129_G_A_b38: WDR18
  SNP on Chromosome 19 (Genotype Tissue Expression, rs11538683)
chr5_69302233_T_C_b38: CCDC125
  SNP on Chromosome 5 (Genotype Tissue Expression, rs10940214)
chr20_62832003_G_A_b38: COL9A3, TCFL5
  SNP on Chromosome 20 (Genotype Tissue Expression, rs751558)
chr2_24877459_A_G_b38: CENPO
  SNP on Chromosome 2 (Genotype Tissue Expression, rs2384058)
chr1_63443064_C_T_b38: ITGB3BP
  SNP on Chromosome 1 (Genotype Tissue Expression, rs3009576)
chr15_40807151_C_T_b38: ZFYVE19
  SNP on Chromosome 15 (Genotype Tissue Expression, rs11070297)
chr6_89131459_G_GA_b38: PM20D2
  SNP on Chromosome 6 (Genotype Tissue Expression, rs11406472)
chrX_13045101_C_T_b38: FAM9C
  SNP on Chromosome X (Genotype Tissue Expression, rs2017085)
chr7_100336569_T_C_b38: PILRB
  SNP on Chromosome 7 (Genotype Tissue Expression, rs190448056)
chr8_119861602_C_T_b38: DSCC1
  SNP on Chromosome 8 (Genotype Tissue Expression, rs7813113)
chr2_61145372_A_G_b38: DEMA1
  SNP on Chromosome 2 (Genotype Tissue Expression, rs34279970)
chr1_228201455_C_G_b38: OBSCN
  SNP on Chromosome 1 (Genotype Tissue Expression, rs17623766)
chr7_98327792_T_G_b38: BAIAP2L1
  SNP on Chromosome 7 (Genotype Tissue Expression, rs3823740)
chr2_65049318_T_C_b38: CRTAC1
  SNP on Chromosome 2 (Genotype Tissue Expression, rs1009358)
